Relations of Homo sapiens BABAM1 in curated interaction databases, through Pathway Commons

BABAM1 interacts with AASDHPPT (IntAct/BioGRID) [PMID 19615732]; ABRAXAS1 (IntAct/BioGRID) [PMID 19261746, 19261748, 19261749, 19615732, 20656689, 21282113 and 7 more]; ABRAXAS2 (IntAct/BioGRID) [PMID 19214193, 19615732, 21282113, 24075985, 25283148, 26186194 and 6 more]; AKT1 (BioGRID) [PMID 26027929]; ARF4 (IntAct/BioGRID) [PMID 19615732]; ATAD1 (IntAct/BioGRID) [PMID 19615732]; BABAM2 (IntAct/BioGRID/HPRD) [PMID 16189514, 17353931, 19261746, 19261748, 19261749, 19615732 and 10 more]; BRCA1 (IntAct/BioGRID) [PMID 19261746, 19261749, 22792303, 24667604, 25184681, 29656893 and 1 more]; BRCC3 (IntAct/BioGRID) [PMID 19261746, 19261748, 19261749, 19615732, 20032457, 21282113 and 5 more]; C2orf73 (BioGRID) [PMID 33961781]; C9orf85 (BioGRID) [PMID 33961781]; CLPX (IntAct/BioGRID) [PMID 19615732]; COPS2 (IntAct) [PMID 19214193]; COPS3 (IntAct) [PMID 19214193]; COPS4 (IntAct) [PMID 19214193]; COPS5 (IntAct) [PMID 19214193]; COPS6 (IntAct) [PMID 19214193]; COPS7A (IntAct) [PMID 19214193]; COPS8 (IntAct) [PMID 19214193]; CSTF2 (BioGRID) [PMID 22863883]; CUL3 (BioGRID) [PMID 35563538]; DDB1 (IntAct) [PMID 19214193]; DDX39A (IntAct/BioGRID) [PMID 19615732]; DEF6 (IntAct/BioGRID) [PMID 26186194, 28514442, 33961781]; DIS3 (IntAct/BioGRID) [PMID 19615732].
BABAM1 interacts with DNAJC25 (BioGRID) [PMID 33961781]; ENTREP3 (IntAct/BioGRID) [PMID 28514442]; ESR1 (IntAct/BioGRID) [PMID 31527615]; ESR2 (BioGRID) [PMID 29509190]; EXD2 (BioGRID) [PMID 32877691]; FAF1 (BioGRID) [PMID 28443643]; FAM168A (BioGRID) [PMID 33961781]; FAM210A (IntAct/BioGRID) [PMID 19615732]; FBXO32 (BioGRID) [PMID 33462405]; GMPS (IntAct/BioGRID) [PMID 19615732]; GNAL (IntAct/BioGRID) [PMID 19615732]; GPT2 (IntAct/BioGRID) [PMID 19615732]; GRB2 (BioGRID) [PMID 19380743]; H4C1 (BioGRID) [PMID 30804502]; H4C11 (BioGRID) [PMID 30804502]; H4C12 (BioGRID) [PMID 30804502]; H4C13 (BioGRID) [PMID 30804502]; H4C14 (BioGRID) [PMID 30804502]; H4C15 (BioGRID) [PMID 30804502]; H4C16 (BioGRID) [PMID 30804502]; H4C2 (BioGRID) [PMID 30804502]; H4C3 (BioGRID) [PMID 30804502]; H4C4 (BioGRID) [PMID 30804502]; H4C5 (BioGRID) [PMID 30804502]; H4C6 (BioGRID) [PMID 30804502].
BABAM1 interacts with H4C8 (BioGRID) [PMID 30804502]; H4C9 (BioGRID) [PMID 30804502]; HNF4A (BIND) [PMID 14988562]; HUWE1 (IntAct) [PMID 19214193]; LRRC47 (IntAct/BioGRID) [PMID 19615732]; MAP1LC3B (BioGRID) [PMID 31006538]; MAP2K2 (IntAct/BioGRID) [PMID 32707033]; MDC1 (IntAct/BioGRID) [PMID 22990118, 29656893]; MELK (IntAct/BioGRID) [PMID 19615732]; MICU1 (IntAct/BioGRID) [PMID 19615732]; MOV10 (BioGRID) [PMID 22658674]; MRPL53 (IntAct/BioGRID) [PMID 19615732]; NCBP2 (IntAct) [PMID 26382858]; NDUFA5 (IntAct/BioGRID) [PMID 19615732]; NSF (IntAct/BioGRID) [PMID 19615732]; NXF1 (BioGRID) [PMID 22658674]; PAAF1 (IntAct) [PMID 19214193]; PALM2AKAP2 (BioGRID) [PMID 22863883]; PARK7 (IntAct/BioGRID) [PMID 19615732]; PAXIP1 (BioGRID) [PMID 22990118]; PBDC1 (IntAct/BioGRID) [PMID 19615732]; PCNA (BioGRID) [PMID 22939629]; PDHA1 (IntAct/BioGRID) [PMID 19615732]; PLEKHA4 (BioGRID) [PMID 31091453]; PLK1 (IntAct/BioGRID) [PMID 19615732].
BABAM1 interacts with PNOC (BioGRID) [PMID 33961781]; PPP1CC (BioGRID) [PMID 30344098]; PRDX5 (IntAct/BioGRID) [PMID 19615732]; PRKAG1 (IntAct/BioGRID) [PMID 19615732]; PRKAR2B (IntAct/BioGRID) [PMID 26496610]; PSMA4 (IntAct/BioGRID) [PMID 19615732]; PSMA7 (IntAct) [PMID 19214193]; PSMC1 (IntAct) [PMID 19214193]; PSMC2 (IntAct) [PMID 19214193]; PSMC3 (IntAct) [PMID 19214193]; PSMC4 (IntAct) [PMID 19214193]; PSMC5 (IntAct) [PMID 19214193]; PSMD1 (IntAct) [PMID 19214193]; PSMD10 (IntAct) [PMID 19214193]; PSMD11 (IntAct) [PMID 19214193]; PSMD12 (IntAct) [PMID 19214193]; PSMD14 (IntAct) [PMID 19214193]; PSMD2 (IntAct) [PMID 19214193]; PSMD3 (IntAct) [PMID 19214193]; PSMD5 (IntAct) [PMID 19214193]; PSMD6 (IntAct) [PMID 19214193]; PSMD7 (IntAct) [PMID 19214193]; PYCR3 (IntAct/BioGRID) [PMID 19615732]; RANGAP1 (IntAct/BioGRID) [PMID 19615732]; RNF20 (IntAct) [PMID 19214193].
BABAM1 interacts with SFXN4 (IntAct/BioGRID) [PMID 19615732]; SHLD2 (BioGRID) [PMID 30154076]; SHMT2 (IntAct/BioGRID) [PMID 19615732, 26186194, 28514442, 31253574, 33961781]; SLC25A11 (IntAct/BioGRID) [PMID 19615732]; SLC25A13 (IntAct/BioGRID) [PMID 19615732]; SLIRP (IntAct/BioGRID) [PMID 19615732]; SNW1 (IntAct/BioGRID) [PMID 20467437]; SNX27 (BioGRID) [PMID 34315543]; SPATA2 (IntAct/BioGRID) [PMID 19615732]; STK11 (BioGRID) [PMID 33961781]; SYK (IntAct/BioGRID) [PMID 32707033]; TERF2IP (IntAct/BioGRID) [PMID 21044950]; TFG (BioGRID) [PMID 22863883]; TIMM23 (IntAct) [PMID 19615732]; TNKS (IntAct/BioGRID) [PMID 19615732, 26027929, 26186194, 26845027, 28514442, 30571846 and 1 more]; TNKS2 (IntAct/BioGRID) [PMID 22153077, 26186194, 26845027, 28514442, 33961781]; TNS1 (IntAct/BioGRID) [PMID 27880917]; TNS2 (BioGRID) [PMID 27432908, 28675297]; TP53BP1 (IntAct/BioGRID) [PMID 29656893]; TRIM25 (BioGRID) [PMID 29117863]; TRIM27 (IntAct/BioGRID) [PMID 25416956, 31515488, 32296183]; TRIM67 (BioGRID) [PMID 36215168]; UBC (BioGRID) [PMID 16196087, 28190767]; UBXN1 (IntAct/BioGRID) [PMID 19615732]; UGGT2 (IntAct/BioGRID) [PMID 19615732].
BABAM1 interacts with UIMC1 (IntAct/BioGRID) [PMID 19261746, 19261748, 19261749, 19615732, 21282113, 26186194 and 4 more]; USP7 (IntAct/BioGRID) [PMID 19615732]; USP9Y (IntAct) [PMID 19214193]; VPS4A (IntAct/BioGRID) [PMID 19615732]; VPS4B (IntAct/BioGRID) [PMID 19615732]; WWP2 (BioGRID) [PMID 31048545, 33961781]; ZNF653 (BioGRID) [PMID 33961781]; ZRANB1 (BioGRID) [PMID 35944360].